# Mucosal Melanoma

Organism: Homo sapiens
Source: Enrichr library DisGeNET
Set type: genes associated with a disease
Resource: https://www.disgenet.org

Genes (14):
- ARHGEF17 (Rho guanine nucleotide exchange factor 17)
- BAP1 (BRCA1 associated deubiquitinase 1)
- BRAF (B-Raf proto-oncogene, serine/threonine kinase)
- CDK2 (cyclin dependent kinase 2)
- CDKN2A (cyclin dependent kinase inhibitor 2A)
- DENND2D (DENN domain containing 2D)
- FGFR3 (fibroblast growth factor receptor 3)
- GNAQ (G protein subunit alpha q)
- IFNA1 (interferon alpha 1)
- IFNA13 (interferon alpha 13)
- KIT (KIT proto-oncogene, receptor tyrosine kinase)
- NRAS (NRAS proto-oncogene, GTPase)
- SF3B1 (splicing factor 3b subunit 1)
- TSC1 (TSC complex subunit 1)
